Transcription factor: HES4 (hes family bHLH transcription factor 4)
Species: Homo sapiens
Database: ChEA3 tissue library, hematopoietic
Content: genes co-expressed with the factor in samples of this tissue

Co-expressed genes (300):
RP11-1134I14.4 YBX2P1 BUD31P1 COTL1P1 MTND1P7 GNGT2 KRT43P OLFM1 LYPD2 SEC11B RP11-1099M24.7 CEBPB PRRG3 SINHCAFP3 CICP8 CHCHD10 ZPR1 COTL1 LILRB2 ECI1 ZMYND15 CH25H SECTM1 NICOL1 CEBPD
RP1-258N20.3 TMUB1 AC090498.1 ZNF703 UNC119 CRCP LRRC25 TNFRSF8 TNFRSF1B SLC15A3 CYP4F22 KISS1R LCMT2 OPLAH FCGR3A LYNX1 TMEM160 RP13-77O11.8 SSX15P CYBA LONP1 LILRB1 RBSN KNDC1 YDJC
CTD-2192J16.22 ITPKA CDKN1C C10orf105 CD1B REEP6 RPL13P MS4A7 GIMAP1 PSAP METRNL GPBAR1 CROCC2 GPR20 IER3 TMEM54 DDIT4 RARA CSF1R STK40 PKP3 PRELID1 CST3 CALCOCO2 OTOP1
SCGB1A1 ESRRA GBX2 FAM110A TMEM9 HAPLN2 RP11-166J22.1 RNASET2 MAFB NDUFS6 CTC-360G5.8 LINGO1 AL928654.7 RP11-603B24.6 SLC4A2 SH3BP2 TYMP VAV2 MAGEA9B CCNO INO80B-WBP1 MYCL CBARP WARS1 OXCT2
PCDHB5 NOTUM HMGA1P1 SLC22A20P MRPL23 RP11-846F4.14 CH17-8C20.5 POU2F2 UBE2S RP4-583P15.15 FOXL2 RAC3 SEPTIN5 VARS1 MERTK SDF2L1 NCOR2 VASP CBS ABI3 SNX20 CD164L2 RXRA RP11-805F19.4 CDH23
AC016831.6 COLGALT2 FTH1 UNC93B1 CALM2 EHBP1L1 RP11-120K18.3 SLC25A1 SSBP4 CEP295NL TMEM100 IFI30 MED15 LRRC10B SNAPC2 LILRA1 SERPINF2 AC016739.2 SOHLH1 TCIRG1 PYCR1 RYR1 CHAC1 IQSEC2 MCRIP2
GOLGA2P7 SYNGR3 TMC6 SESN2 CD1C RPS2 KLHL17 ARAP1 FGL2 SH2B2 DIRC1 TMEM63C RPL36A-HNRNPH2 DVL1 ATF5 PDAP1 FCGR1A GJD3 FCGR2C AC068533.7 HOXB9 NSMF KCNK13 SLC2A6 GAGE2E
GNB2 ZNF710 MAGEA2B FLNC BST2 AP2A1 DUSP13B CPLANE2 ICAM5 EFHD2 LST1 FDXR PTP4A3 CTD-2576F9.1 PRKACA LTBP4 COMTD1 ABHD17A FGF21 GAGE2A ARHGAP39 RHOXF2 CORO1B RP11-104C4.4 CTAG2
C5orf58 SLX9 AMDHD2 CLEC4F JAG2 LAMTOR4 PLXNB2 SIGLEC5 SH2D7 SLAMF8 FGFRL1 ABCA3 CSNK1G2 CTXN1 MRPL2P1 EPHB2 CIMAP1D CMTM6 SBNO2 CTU1 HMGA1 SLC11A1 TUBA3C RNASEK-C17orf49 SFTPD
CELSR2 MDK GRIN2D CASP5 GPX4 RNF39 C1QA VCX3B SNCG C1orf122 BCL2L12 GPRC5B ELK1 RPL28 RPL10 SCGB3A1 MYH7 RP11-622O11.5 FOXD3 NMU PLEKHO1 CCL21 VCX3A CYP2F2P AC079325.6
PWWP2B ASNS CXCL16 PKN1 KCNQ1 SLC25A25 RPLP2 CSK TRIB3 MAPK7 RP11-398A8.1 ZBTB7B RP4-777O23.3 TNRC18P1 RNF166 VPS37D B4GALNT4 CDC42EP1 NFKBIL1 FXYD1 GRINA HCK ANXA11 HDGFL1 RP1-37E16.12
RBM42 KLK13 ADAMTSL4 C5AR1 DGCR2 LYN GMIP CEP131 SIGLEC10 GDF15 RELT SERPINA1 PNOC SERTAD1 CCDC106 PSG2 FAM89B RP11-357K9.2 RP11-707M1.1 ZNF598 CDC34 SDF4 SPI1 RP11-345J4.6 UBALD2
